# long-chain fatty acid metabolic process

Organism: Escherichia coli K-12
Source: Gene Ontology annotations
Aspect: biological process
Evidence codes: IEA electronic annotation

The chemical reactions and pathways involving a long-chain fatty acid. A long-chain fatty acid has an aliphatic tail containing 13 to 22 carbons.

Genes annotated directly (2):
- aas (fused 2-acylglycerophospho-ethanolamine acyltransferase/acyl-acyl carrier protein synthetase): involved in, IEA
- fadD (long-chain-fatty-acid--CoA ligase): involved in, IEA

Further genes annotated to more specific terms (2):
accA, accD

Identifier: GO:0001676
Synonyms: long-chain fatty acid metabolism
Parent terms: is a fatty acid metabolic process
Child terms with annotated genes: long-chain fatty acid biosynthetic process (2)
